Organism: Caenorhabditis elegans
Source: WormEnrichr library GO Molecular Function 2018
Set type: genes annotated to a Gene Ontology molecular function

Genes (213):
AH9.4, str-77, npr-27, str-94, str-155, str-264, ser-1, str-88, str-207, str-256, str-227, str-163, str-120, npr-24, Y9C9A.5, gnrr-1, seb-3, str-244, str-143, str-166, K05D4.9, str-84, str-250, str-159, str-79,
F10A3.12, mgl-2, str-161, lron-14, str-196, str-141, npr-23, gar-1, str-121, pdfr-1, Y6E2A.1, dcar-1, str-171, str-249, str-255, str-145, str-252, F35H10.10, gnrr-2, Y45G12C.10, gbb-2, dop-4, str-248, npr-17, srsx-3,
str-231, str-217, str-193, str-90, srh-234, gnrr-6, str-82, str-214, dop-6, str-106, str-116, str-233, str-101, str-165, C55A1.1, str-240, str-198, fshr-1, str-222, str-226, npr-16, str-185, str-122, str-3, str-206,
gnrr-4, npr-4, str-188, sra-10, str-205, C31E10.1, str-182, str-86, egl-47, str-1, npr-21, gar-3, ser-3, str-243, str-115, srbc-66, str-238, str-156, str-108, str-178, str-263, str-150, str-236, str-267, str-158,
dop-1, srx-43, F57C9.6, ZC266.1, str-96, npr-18, lat-2, str-173, str-220, str-136, str-245, srbc-64, str-153, str-169, str-170, str-139, str-151, str-177, str-78, str-125, str-204, pcdr-1, str-160, str-140, str-134,
str-164, str-102, str-221, dop-5, str-258, str-175, str-168, str-262, str-246, npr-14, str-130, str-87, T06C12.11, tyra-3, ser-6, sro-1, nmur-3, dop-2, str-93, str-129, npr-26, daf-38, str-97, str-92, str-247,
str-254, str-261, ser-7, str-123, str-200, npr-3, str-172, str-138, str-211, F36D4.4, str-119, str-208, gbb-1, odr-10, str-135, str-225, str-85, str-199, str-174, W08G11.5, str-118, str-81, str-99, str-114, C06B3.1,
gar-2, R10E8.5, ser-4, str-253, str-111, str-146, str-190, str-209, str-2, Y37H2C.4, str-181, str-124, str-89, str-180, npr-28, str-113, str-148, gnrr-3, str-229, str-83, str-162, str-232, lat-1, str-149, str-257,
str-230, seb-2, str-228, str-187, str-144, str-131, str-109, str-260, str-112, npr-9, str-103, octr-1, dop-3

Set: G-protein coupled receptor activity (GO:0004930)
